Organism: Mus musculus
Source: Gene Ontology annotations
Aspect: biological process
Evidence codes: IEA electronic annotation; ISO sequence orthology

Genes annotated directly (2):
- Atg12 (autophagy related 12): involved in, IEA; ISO
- Atg5 (autophagy related 5): involved in, IEA; ISO

GO term: positive regulation of viral translation
Any process that activates or increases the frequency, rate or extent of viral translation.
Identifier: GO:1904973
Synonyms: positive regulation of viral protein anabolism; positive regulation of viral protein biosynthesis; positive regulation of viral protein biosynthetic process; positive regulation of viral protein formation; positive regulation of viral protein synthesis; up regulation of viral protein anabolism
Parent terms: is a positive regulation of viral process; is a regulation of viral translation
Regulates: positively regulates viral translation
